Organism: Danio rerio
Source: FishEnrichr library GO Biological Process GeneRIF
Set type: genes linked to the term through PubMed papers that mention both

Genes (18):
192346, anxa3a, arf1, camk2g1, dchs1b, hint2, itpr3, mid1ip1l, mylipa, ncs1a, ndrg4, nsfa, pi4kb, satb2, slc25a25a, snap25a, trpc5a, vamp2

Set: regulation of exocytosis (GO:0017157)
